# carbohydrate derivative catabolic process

Organism: Drosophila melanogaster
Source: Gene Ontology annotations
Aspect: biological process
Evidence codes: IEA electronic annotation

The chemical reactions and pathways resulting in the breakdown of carbohydrate derivative.

Genes annotated directly (1):
- Ids (Iduronate 2-sulfatase): involved in, IEA

Further genes annotated to more specific terms (112):
- Ada (Adenosine deaminase)
- Adgf-A (Adenosine deaminase-related growth factor A)
- Adgf-A2 (Adenosine deaminase-related growth factor A2)
- Adgf-B (Adenosine deaminase-related growth factor B)
- Adgf-C (Adenosine deaminase-related growth factor C)
- Adgf-D (Adenosine deaminase-related growth factor D)
- Adgf-E (Adenosine deaminase-related growth factor E)
- Ald1 (Aldolase 1)
- Ald2 (Aldolase 2)
- beta-Man (beta-Mannosidase)
- betaGlu (beta glucuronidase)
- CG11158 (uncharacterized protein)
- CG11249 (uncharacterized protein)
- CG12177 (uncharacterized protein)
- CG12229 (uncharacterized protein)
- CG13334 (uncharacterized protein)
- CG15117 (uncharacterized protein)
- CG16758 (uncharacterized protein)
- CG17065 (uncharacterized protein)
- CG17224 (uncharacterized protein)
- CG18128 (uncharacterized protein)
- CG18278 (uncharacterized protein)
- CG2964 (uncharacterized protein)
- CG30103 (uncharacterized protein)
- CG33090 (uncharacterized protein)
- CG3788 (uncharacterized protein)
- CG42249 (uncharacterized protein)
- CG5418 (uncharacterized protein)
- CG5731 (uncharacterized protein)
- CG6330 (uncharacterized protein)
- CG6650 (uncharacterized protein)
- CG7059 (uncharacterized protein)
- CG7069 (uncharacterized protein)
- CG7362 (uncharacterized protein)
- CG7997 (uncharacterized protein)
- CG8349 (uncharacterized protein)
- CG8353 (uncharacterized protein)
- CG8360 (uncharacterized protein)
- CG8891 (uncharacterized protein)
- CG9010 (uncharacterized protein)
- CG9961 (uncharacterized protein)
- Cht10 (Chitinase 10)
- Cht11 (Chitinase 11)
- Cht2 (Chitinase 2)
- Cht4 (Chitinase 4)
- Cht5 (Chitinase 5)
- Cht6 (Chitinase 6)
- Cht7 (Chitinase 7)
- Cht8 (Chitinase 8)
- Cht9 (Chitinase 9)
- cN-IIIB (cytosolic 5'-nucleotidase IIIB)
- Dera (Deoxyribose-phosphate aldolase)
- dnc (dunce)
- dUTPase (Deoxyuridine triphosphatase)
- Ect3 (Ectoderm-expressed 3)
- Edem1 (ER degradation enhancer, mannosidase alpha-like 1)
- Edem2 (ER degradation enhancer, mannosidase alpha-like 2)
- Eno (Enolase)
- fal (falten)
- Fuca (alpha-L-fucosidase)
- Gal (beta galactosidase)
- Gapdh1 (Glyceraldehyde 3 phosphate dehydrogenase 1)
- Gapdh2 (Glyceraldehyde 3 phosphate dehydrogenase 2)
- Gba1a (Glucocerebrosidase 1a)
- Gba1b (Glucocerebrosidase 1b)
- GNBP1 (Gram-negative bacteria binding protein 1)
- Gpdh1 (Glycerol-3-phosphate dehydrogenase 1)
- Gpdh2 (Glycerol-3-phosphate dehydrogenase 2)
- Gpdh3 (Glycerol-3-phosphate dehydrogenase 3)
- Hex-A (Hexokinase A)
- Hex-C (Hexokinase C)
- Hex-t2 (Hexokinase testis 2)
- Hexo1 (Hexosaminidase 1)
- Hexo2 (Hexosaminidase 2)
- Hgsnat (Heparan-alpha-glucosaminide N-acetyltransferase)
- HINT1 (histidine triad nucleotide binding protein 1)
- Idgf1 (Imaginal disc growth factor 1)
- Idgf2 (Imaginal disc growth factor 2)
- Idgf3 (Imaginal disc growth factor 3)
- Idgf4 (Imaginal disc growth factor 4)
- Idgf5 (Imaginal disc growth factor 5)
- Idgf6 (Imaginal disc growth factor 6)
- Idua (alpha-L-iduronidase)
- Ldh (Lactate dehydrogenase)
- Mesh1 (Metazoan SpoT homolog-1)
- Nagk (N-acetylglucosamine kinase)
- Naglu (N-acetyl-alpha-glucosaminidase)
- Nt5b (5' nucleotidase B)
- NT5E-2 (Ecto-5'-nucleotidase 2)
- NTPase (NTPase)
- Oscillin (oscillin)
- Pde8 (Phosphodiesterase 8)
- Pde9 (Phosphodiesterase 9)
- Pfk (Phosphofructokinase)
- Pgi (Phosphoglucose isomerase)
- Pgk (Phosphoglycerate kinase)
- Pglym78 (Phosphoglyceromutase 78)
- Pglym87 (Phosphoglyceromutase 87)
- Pgm1 (Phosphoglucose mutase 1)
- PGRP-LB (Peptidoglycan recognition protein LB)
- PGRP-SA (Peptidoglycan recognition protein SA)
- PGRP-SB1 (Peptidoglycan recognition protein SB1)
- PGRP-SB2 (Peptidoglycan recognition protein SB2)
- PGRP-SC1a (Peptidoglycan recognition protein SC1a)
- PGRP-SC1b (Peptidoglycan recognition protein SC1b)
- PGRP-SC2 (Peptidoglycan recognition protein SC2)
- Pngl (PNGase-like)
- PyK (Pyruvate kinase)
- Sgsh (N-sulfoglucosamine sulfohydrolase)
- Sulf1 (Sulfated)
- Tpi (Triose phosphate isomerase)
- veil (veil)

Identifier: GO:1901136
Synonyms: carbohydrate derivative breakdown; carbohydrate derivative catabolism; carbohydrate derivative degradation
Parent terms: is a catabolic process; is a carbohydrate derivative metabolic process
Child terms with annotated genes: aminoglycan catabolic process (28); glycoprotein catabolic process (15); ribonucleotide catabolic process (39); glycolipid catabolic process (5); glycerol-3-phosphate catabolic process (3); amino sugar catabolic process (20); deoxyribose phosphate catabolic process (4); glycosyl compound catabolic process (24)
